Organism: Rattus norvegicus
Source: miEAA, GO Annotations indirect mature

microRNAs (4):
- rno-miR-132-3p
- rno-miR-1-3p
- rno-miR-139-5p
- rno-miR-133a-3p

microRNA set: regulation of membrane potential (GO:0042391)
